Gene list: MP_ABNORMAL_CD103_POSITIVE_CD11B_LOW_DENDRITIC_CELL_NUMBER
Species: Mus musculus
Database: MSigDB 2026.2.Mm, Mammalian Phenotype Ontology
Description: anomaly in the number of CD11b-low dendritic cells expressing CD103, a marker of tissue residency
Exact source: MP:0013653

Members (6):
Arpc1b, Bach2, Ccr7, Cxcr2, Flt3l, Ighg2c
